Organism: Mus musculus
Source: miEAA, miRTarBase mature

microRNAs (4):
- mmu-miR-26a-5p
- mmu-miR-340-5p
- mmu-miR-425-5p
- mmu-miR-9-5p

microRNA set: Mmp16
